# neural crest cell migration involved in autonomic nervous system development (GO:1901166)

Organism: Homo sapiens
Source: miEAA, GO Annotations indirect mature

microRNAs (31):
hsa-let-7g-5p, hsa-miR-1-3p, hsa-miR-124-3p, hsa-miR-140-3p, hsa-miR-148a-3p, hsa-miR-152-3p, hsa-miR-16-5p, hsa-miR-181a-5p, hsa-miR-181b-5p, hsa-miR-181c-5p, hsa-miR-181d-5p, hsa-miR-186-5p, hsa-miR-200b-3p, hsa-miR-200c-3p, hsa-miR-206, hsa-miR-218-5p, hsa-miR-223-3p, hsa-miR-26a-5p, hsa-miR-26b-5p, hsa-miR-320a-3p, hsa-miR-335-5p, hsa-miR-338-3p, hsa-miR-338-5p, hsa-miR-4262, hsa-miR-4272,
hsa-miR-543, hsa-miR-548at-5p, hsa-miR-615-3p, hsa-miR-7109-3p, hsa-miR-9-3p, hsa-miR-9-5p
